Organism: Homo sapiens
Source: Enrichr library DisGeNET
Set type: genes associated with a disease
Resource: https://www.disgenet.org

Genes (15):
ABCB1 SCARB1 CALM1 FDFT1 CHRNA5 CNR1 CALM2 CHRNB3 CAMK2B GCC1 DRD4 CHRNA3 COMT AKT1 APOL2

Gene set: Cannabis Abuse
